Organism: Homo sapiens
Source: Harmonizome
Protein domains predicted for gene products based on sequence similarity to known domain signatures

VEZT (Vezatin)
CLDN6 (Claudin-6)
JPH1, JPH2, JPH3, JPH4 (Junctophilin)
FAM78B (Protein FAM78B)
BMS1, TSR1 (AARP2CN)
MMAA (ArgK protein)
FAM78A (Protein FAM78A)
CLDN18 (Claudin-18)
CLDN10 (Claudin-10)
ACRBP (Proacrosin binding sp32)
APC, APC2 (SAMP)
BYSL (Bystin)
VCF1, VCF2 (Protein FAM104)
FAM219A, FAM219B (Protein FAM219)
MEFV (Pyrin)
CDV3 (Protein CDV3)
FAM169A, FAM169BP (Protein FAM169)
INSL4 (Placentin)
NCLN (Nicalin)
RIBC1, RIBC2 (RIB43A)
RIC8A, RIC8B (Synembryn)
CETN1 (Centrin-1)
SYP (Synaptophysin)
TAGLN (Transgelin)
AMBP (Protein AMBP)
SNCA, SNCB, SNCG (Synuclein)
TAC1 (Protachykinin)
MYOF (Myoferlin)
SNF8, VPS36 (EAP30)
ENAM (Enamelin)

Collection: InterPro Predicted Protein Domain Annotations
